# TG(24:1(15Z)/20:2n6/18:4(6Z,9Z,12Z,15Z))

Organism: Homo sapiens
Source: Harmonizome dataset HMDB Metabolites of Enzymes
Set type: metabolite
Association: protein-metabolite associations by manual literature curation
Measurement: association by literature curation

Genes (34):
APOB PNPLA3 PNLIP APOA5 APOC3 LIPC MOGAT2 APOA4 MGLL DGAT2 PNLIPRP1 MTTP LIPF APOE LPL CPT1B CD36 MOGAT3 LIPG P4HB DGAT1 PNPLA4 LIPA APOA1 CPT1A
CES1 MOGAT1 PNLIPRP2 CEL SLC27A1 LIPE CPT2 PLB1 CETP

Link: http://www.hmdb.ca/metabolites/HMDB52199
